Organism: Homo sapiens
Source: Harmonizome dataset DISEASES Text-mining Gene-Disease Association Evidence Scores
Set type: disease
Association: gene-disease associations from automated text-mining of biomedical literature
Measurement: association by text-mining

Genes (44):
TKT, OGDH, CPLX1, SLC1A3, SLC19A3, SLC10A3, SLC1A2, MRI1, CPLX2, ACSS2, DMRTA1, OCLN, GFAP, TJP2, SLC19A2, AQP4, GLUL, INA, SETD1A, EDA, TJP1, SYP, PC, FOS, GSR,
CFD, GAD2, HMOX1, TPH1, PTGS2, DCX, MAPT, MMP9, PVALB, CBLIF, CD68, ACHE, PER1, PYGB, PYGL, CALB2, NOS3, PYGM, GOT1

Gene set: wernicke encephalopathy
